Familial Dementia
Homo sapiens, Harmonizome dataset DisGeNET Gene-Disease Associations

Link: https://www.disgenet.org/browser/0/1/0/C0751071
Set type: disease
Association: gene-disease associations curated from genetic association studies
Measurement: genetic association by data aggregation from genome-wide association and other genetic association studies

Genes (17):
- TREM2 (triggering receptor expressed on myeloid cells 2)
- DNMT1 (DNA methyltransferase 1)
- PSEN2 (presenilin 2)
- APP (amyloid beta precursor protein)
- ITM2B (integral membrane protein 2B)
- CP (ceruloplasmin)
- GRN (granulin precursor)
- MAPT (microtubule associated protein tau)
- SNCA (synuclein alpha)
- SERPINI1 (serpin family I member 1)
- PSEN1 (presenilin 1)
- IDE (insulin degrading enzyme)
- C9orf72 (C9orf72-SMCR8 complex subunit)
- SLC9A8 (solute carrier family 9 member A8)
- PRNP (prion protein (Kanno blood group))
- SLC6A3 (solute carrier family 6 member 3)
- SERPINA1 (serpin family A member 1)
